Gene set: Infiltrating Bladder Urothelial Carcinoma
Species: Homo sapiens
Database: Harmonizome dataset DisGeNET Gene-Disease Associations
Link: https://www.disgenet.org/browser/0/1/0/C1334281
Set type: disease
Association: gene-disease associations curated from genetic association studies
Measurement: genetic association by data aggregation from genome-wide association and other genetic association studies

Genes (10):
CDKN1A, CXCL13, EGFR, ELAVL2, IL23A, MSRB3, PDLIM3, SLC12A9, TP53, ZNF521
